Disease: Hepatoblastoma Caused By Somatic Mutation
Species: Rattus norvegicus
Database: Rat Genome Database disease ontology annotations
Identifier: DOID:9005564
Synonyms: Somatic Hepatoblastoma
Parent terms: is a hepatocellular carcinoma
Evidence codes: ISO sequence orthology

Genes annotated directly (2):
- Apc (APC regulator of WNT signaling pathway): ISO from ClinVar
- Ctnnb1 (catenin beta 1): ISO from ClinVar PMID:10417756
